GO term: hydrolase activity, acting on ester bonds
Species: Candida parapsilosis CDC317
Database: Gene Ontology annotations
Description: Catalysis of the hydrolysis of any ester bond.
Identifier: GO:0016788
Synonyms: esterase activity
Parent terms: is a hydrolase activity
Child terms with annotated genes: single-stranded DNA endonuclease activity (3); exonuclease activity (15); lipase activity (17); thiolester hydrolase activity (6); RNA endonuclease activity producing 5'-phosphomonoesters, hydrolytic mechanism (7); double-stranded RNA-specific ribonuclease activity (6); phosphoric ester hydrolase activity (49); carboxylic ester hydrolase activity (15)
Aspect: molecular function
Evidence codes: IEA electronic annotation

Genes annotated directly: enables, IEA (6):
- RAD2 (ssDNA endodeoxyribonuclease)
- CPAR2_807970 (putative endodeoxyribonuclease)
- CPAR2_204230 (multifunctional nuclease)
- CPAR2_107080 (uncharacterized protein)
- CPAR2_802870 (3'-5'-exodeoxyribonuclease)
- DBR1 (RNA lariat debranching enzyme)

Further genes annotated to more specific terms (103):
APN2, CCR4, CDC14, CDC60, CMP1, CPAR2_100420, CPAR2_102200, CPAR2_102500, CPAR2_102960, CPAR2_105390, CPAR2_105810, CPAR2_107990, CPAR2_201820, CPAR2_204810, CPAR2_206930, CPAR2_208210, CPAR2_208420, CPAR2_209810, CPAR2_209830, CPAR2_209840, CPAR2_210220, CPAR2_210230, CPAR2_210240, CPAR2_212140, CPAR2_303440,
CPAR2_400570, CPAR2_402520, CPAR2_402570, CPAR2_405160, CPAR2_406530, CPAR2_501760, CPAR2_502860, CPAR2_503330, CPAR2_504010, CPAR2_600500, CPAR2_601490, CPAR2_601730, CPAR2_601740, CPAR2_601750, CPAR2_601760, CPAR2_601970, CPAR2_603180, CPAR2_700690, CPAR2_700760, CPAR2_700970, CPAR2_701130, CPAR2_703270, CPAR2_703690, CPAR2_703820, CPAR2_802020,
CPAR2_802230, CPAR2_804230, CPAR2_804250, CPAR2_805020, CPAR2_807960, DNA2, EXO1, FBP1, GDE1, ILS1, INP51, ISC1, KEM1, LIG1, LIP1, LIP2, LIP7, LTP1, MIH1, MRE11, MRPL3, NAM2, NUC1, OCA1, PDE1,
PDE2, PHO100, PHO113, PHO114, PHO15, PHO81, PLB3, PLB5, PLB51, PLC1, PLC2, POP2, PPE1, PPH21, PTP2, RAD1, RAT1, REX3, RRP6, SAC1, SIT4, SIW14, SPO1, TEP1, TES15,
TPS2, VAS1, YVH1
